ZCWPW1 (Homo sapiens): relations recorded in curated interaction databases

ZCWPW1 interacts with BMI1 (IntAct) [PMID 34316702]; H1-2 (IntAct/BioGRID) [PMID 30021884]; L3MBTL3 (IntAct/BioGRID) [PMID 26871637]; MEF2A (IntAct/BioGRID) [PMID 25609649]; MEOX2 (BioGRID) [PMID 26871637]; PLXDC2 (BioGRID) [PMID 33961781]; VAC14 (BioGRID) [PMID 26871637]; ZIM2 (IntAct/BioGRID) [PMID 28514442].